Structure: embryonic abdominal 2 neuromere
Species: Drosophila melanogaster
Database: Alliance of Genome Resources curated wild-type expression
Description: Any embryonic neuromere (FBbt:00052717) that is part of some abdominal segment 2 (FBbt:00000023).
Identifier: FBbt:00001094
Parent terms: is a embryonic abdominal neuromere; part of embryonic abdominal segment 2

Genes expressed here (1):
- Ubx (Ultrabithorax): (embryonic stage 14, immunohistochemistry) PMID:2575066
